Compound: Rostafuroxin
Species: Homo sapiens
Database: Probes & Drugs

Targets (8):
- ATP1B1 (ATPase Na+/K+ transporting subunit beta 1): biochemical pActivity 5.82
- FXYD2 (FXYD domain containing ion transport regulator 2): biochemical pActivity 5.82
- ATP1A2 (ATPase Na+/K+ transporting subunit alpha 2): biochemical pActivity 5.82
- ATP1A3 (ATPase Na+/K+ transporting subunit alpha 3): biochemical pActivity 5.82
- ATP1A1 (ATPase Na+/K+ transporting subunit alpha 1): biochemical pActivity 5.82
- ATP1A4 (ATPase Na+/K+ transporting subunit alpha 4): biochemical pActivity 5.82
- ATP1B2 (ATPase Na+/K+ transporting subunit beta 2): biochemical pActivity 5.82
- ATP1B3 (ATPase Na+/K+ transporting subunit beta 3): biochemical pActivity 5.82
